Peripheral demyelination
Homo sapiens, Enrichr library DisGeNET

Set type: genes associated with a disease
Resource: https://www.disgenet.org

Genes (23):
- SUMF1 (sulfatase modifying factor 1)
- PSAP (prosaposin)
- GALC (galactosylceramidase)
- MAT1A (methionine adenosyltransferase 1A)
- ARSA (arylsulfatase A)
- MOCS1 (molybdenum cofactor synthesis 1)
- ARHGEF10 (Rho guanine nucleotide exchange factor 10)
- NEFL (neurofilament light chain)
- LRPPRC (leucine rich pentatricopeptide repeat containing)
- TREM2 (triggering receptor expressed on myeloid cells 2)
- GDAP1 (ganglioside induced differentiation associated protein 1)
- MOCS2 (molybdenum cofactor synthesis 2)
- KIF1C (kinesin family member 1C)
- TYROBP (transmembrane immune signaling adaptor TYROBP)
- CTDP1 (CTD phosphatase 1)
- MTTP (microsomal triglyceride transfer protein)
- SURF1 (SURF1 cytochrome c oxidase assembly factor)
- FGD4 (FYVE, RhoGEF and PH domain containing 4)
- ABCA1 (ATP binding cassette subfamily A member 1)
- SOX10 (SRY-box transcription factor 10)
- COQ7 (coenzyme Q7, hydroxylase)
- MPZ (myelin protein zero)
- PRX (periaxin)
